Organism: Mus musculus
Source: Gene Ontology annotations
Aspect: molecular function
Evidence codes: IBA biological aspect of ancestor; IEA electronic annotation; IPI physical interaction; ISO sequence orthology

Genes annotated directly (5):
- Chuk (conserved helix-loop-helix ubiquitous kinase): enables, ISO
- Hfe (homeostatic iron regulator): enables, IPI with Tfrc PMID:16893896; IPI with Tfr2 PMID:16893896; IBA; IEA; 1 more
- Ikbkb (inhibitor of kappaB kinase beta): enables, ISO
- Nicol1 (NELL2 interacting cell ontogeny regulator 1): enables, IPI with UniProtKB:P02786 PMID:38625739
- Snx1 (sorting nexin 1): enables, ISO

Genes annotated directly: enables, IEA; ISO (7):
- Cd81 (CD81 antigen)
- Hjv (hemojuvelin BMP co-receptor)
- Ikbkg (inhibitor of kappaB kinase gamma)
- Rgma (repulsive guidance molecule family member A)
- Snx2 (sorting nexin 2)
- Snx4 (sorting nexin 4)
- Trf

GO term: transferrin receptor binding
Binding to a transferrin receptor.
Identifier: GO:1990459
Parent terms: is a signaling receptor binding
